Cell type: Serotonergic neuron, Brain
Species: Mus musculus
Database: CellMarker 2.0
Cell Ontology: CL:0000850
Papers: Molecular and anatomical organization of the dorsal raphe nucleus. eLife 2019 (PMID 31411560) | Cell Type-Specific Nuclei Markers: The Need for Human Brain Research to Go Nuclear. The Neuroscientist : a review journal bringing neurobiology, neurology and 2021 (PMID 34459315)
Tissue: Brain
Condition: normal

Marker genes (4):
- Fev (FEV transcription factor, ETS family member): reported as Pet1; experiment (PMID 31411560, 34459315)
- Slc18a2 (solute carrier family 18 (vesicular monoamine), member 2): experiment (PMID 31411560)
- Slc6a4 (solute carrier family 6 (neurotransmitter transporter, serotonin), member 4): experiment (PMID 31411560)
- Tph2 (tryptophan hydroxylase 2): experiment (PMID 31411560)
